# keratoses

Organism: Homo sapiens
Source: Harmonizome dataset GeneRIF Biological Term Annotations
Set type: biological term
Association: gene-biological term associations from literature-supported statements describing functions of genes
Measurement: association by literature curation

Genes (8):
- FGFR3 (fibroblast growth factor receptor 3)
- CCND1 (cyclin D1)
- CDKN2A (cyclin dependent kinase inhibitor 2A)
- BCL2 (BCL2 apoptosis regulator)
- PIK3CA (phosphatidylinositol-4,5-bisphosphate 3-kinase catalytic subunit alpha)
- GSTM1 (glutathione S-transferase mu 1)
- HRAS (HRas proto-oncogene, GTPase)
- TP53 (tumor protein p53)
